FGF14 (Homo sapiens): relations recorded in MSigDB transcription factor motif sets

FGF14 has its expression controlled by AR; ARNT; ATF2; ATF4; CEBPA; CEBPB; CREB1; CRX; DDIT3; E4F1; FOXA1; FOXF2; FOXJ1; FOXO1; FOXO4; GATA1; GFI1; GTF2A1; GTF2A2; LEF1; MAX; MAZ; MTF1; MYC; NFIL3.
FGF14 has its expression controlled by NR1H4; PAX2; PAX4; POU2F1; POU3F2; PTF1A; REPIN1; SMAD3; SPI1; STAT5A; VDR; ZNF384.